RP1-20B21.4
Homo sapiens, miEAA, NPInter mature

microRNAs (5):
- hsa-miR-30b-3p
- hsa-miR-30d-3p
- hsa-miR-543
- hsa-miR-30e-3p
- hsa-miR-130a-3p
